gga-miR-6564-5p
Gallus gallus, miRDB v6.0

Method: targets predicted by MirTarget, scored from 50 to 100; a score above 80 is most likely real

Predicted targets, score 80 to 90 (5):
C2CD2L, ELMO2, VSTM2B, TNPO1, TMEM218

Predicted targets, score 90 to 100 (1):
- WBSCR17 (Williams-Beuren syndrome chromosome region 17)
